Organism: Homo sapiens
Source: Enrichr library Rummagene transcription factors
Set type: gene sets mined from supplementary tables of open-access papers
Resource: https://rummagene.com/

Genes (39):
- ADRA2A (adrenoceptor alpha 2A)
- BRPF1 (bromodomain and PHD finger containing 1)
- CASS4 (Cas scaffold protein family member 4)
- CCL11 (C-C motif chemokine ligand 11)
- CCL13 (C-C motif chemokine ligand 13)
- CCL8 (C-C motif chemokine ligand 8)
- CEACAM1 (CEA cell adhesion molecule 1)
- CEACAM5 (CEA cell adhesion molecule 5)
- CEACAM6 (CEA cell adhesion molecule 6)
- CEACAM7 (CEA cell adhesion molecule 7)
- CYSLTR1 (cysteinyl leukotriene receptor 1)
- DENND4A (DENN domain containing 4A)
- FLRT2 (fibronectin leucine rich transmembrane protein 2)
- KCTD11 (potassium channel tetramerization domain containing 11)
- LRRC32 (leucine rich repeat containing 32)
- LYVE1 (lymphatic vessel endothelial hyaluronan receptor 1)
- MACF1 (microtubule actin crosslinking factor 1)
- MTF1 (metal regulatory transcription factor 1)
- NEXN (nexilin F-actin binding protein)
- OSCAR (osteoclast associated Ig-like receptor)
- PITPNM1 (phosphatidylinositol transfer protein membrane associated 1)
- PSG1 (pregnancy specific beta-1-glycoprotein 1)
- PSG3 (pregnancy specific beta-1-glycoprotein 3)
- PSG4 (pregnancy specific beta-1-glycoprotein 4)
- PSG6 (pregnancy specific beta-1-glycoprotein 6)
- PSG7 (pregnancy specific beta-1-glycoprotein 7)
- PSG8 (pregnancy specific beta-1-glycoprotein 8)
- PSG9 (pregnancy specific beta-1-glycoprotein 9)
- RASAL3 (RAS protein activator like 3)
- SLC10A6 (solute carrier family 10 member 6)
- SLC16A6 (solute carrier family 16 member 6)
- TIAM1 (TIAM Rac1 associated GEF 1)
- TNFAIP2 (TNF alpha induced protein 2)
- TRPM2 (transient receptor potential cation channel subfamily M member 2)
- TRPV2 (transient receptor potential cation channel subfamily V member 2)
- UBTFL1 (upstream binding transcription factor like 1)
- UBTFL6 (UBTF like 6 (pseudogene))
- ZNF532 (zinc finger protein 532)
- ZNF878 (zinc finger protein 878)

Gene set: PMC10363146-41598 2023 38681 MOESM1 ESM.pdf-489-LEF1 LEF1
Study: PMC10363146
